Organism: Homo sapiens
Source: Rat Genome Database disease ontology annotations
Further genes annotated only to more specific terms: 1303
Evidence codes: EXP inferred from experiment

Genes annotated directly (4):
- ANGPT1 (angiopoietin 1): EXP from CTD PMID:30476904
- LAMC1 (laminin subunit gamma 1): EXP from CTD PMID:30476904
- SNAP25 (synaptosome associated protein 25): EXP from CTD PMID:17023870
- TPI1 (triosephosphate isomerase 1): EXP from CTD PMID:2876430

Disease: Neuromuscular Manifestations
Signs and symptoms associated with diseases of the muscle, neuromuscular junction, or peripheral nerves.
Identifier: DOID:9000165
Synonyms: Muscle Disease Manifestation; Muscle Disease Manifestations; Neuromuscular Manifestation; Neuromuscular Signs and Symptoms
Parent terms: is a Neurologic Manifestations
Child terms with annotated genes: muscular atrophy (140); Muscle Cramp (6); Fasciculation (9); Myokymia (8); Muscle Weakness (216); Muscle Hypotonia (1023); Spasm (46); Tetany (3); Muscle Hypertonia (254); Myotonia (11)
